methionine degradation I (to homocysteine)
Mus musculus, MouseCyc, ConsensusPathDB

Genes (8):
- Mat2b (methionine adenosyltransferase 2 non-catalytic beta subunit methionine)
- Ahcyl1 (S-adenosylhomocysteine hydrolase-like 1)
- Ahcyl2 (S-adenosylhomocysteine hydrolase-like 2)
- ENSMUSG00000104463
- Mat2a (methionine adenosyltransferase 2A)
- Ahcyl (adenosylhomocysteinase like)
- Ahcy (S-adenosylhomocysteine hydrolase)
- Mat1a (methionine adenosyltransferase 1A)
